Disease: HEPATORENOCARDIAC DEGENERATIVE FIBROSIS
Species: Rattus norvegicus
Database: Rat Genome Database disease ontology annotations
Description: This is a primarily fibrotic disease affecting the liver, kidney, and heart. Affected individuals develop degenerative hepatic fibrosis in childhood or early adulthood, with later onset of fibrocystic kidney disease and hypertrophic cardiomyopathy.
Identifier: DOID:9006301
Synonyms: HRCDF
Parent terms: is a renal fibrosis; is a liver cirrhosis; is a Cardiac Fibrosis
Evidence codes: ISO sequence orthology

Genes annotated directly (1):
- Tulp3 (TUB like protein 3): ISO from OMIM; ISO from ClinVar PMID:25741868
